ZIC3 (Zic family zinc finger 3)
Homo sapiens, ChEA3 tissue library, fibroblast

Content: genes co-expressed with the factor in samples of this tissue

Co-expressed genes (300):
NMRK2, VRTN, RCOR2, CBX2, PRDM14, FBN3, ARHGEF16, MYCN, GPC4, CNTNAP2, KIF26A, YBX2, CLDN6, OTX2, ALPL, LIN28A, F11R, SALL4, FRAT2, IGLON5, RNF44, COL9A3, CAMSAP3, NALF2, EPCAM,
TENT5B, B4GALNT3, TJP3, GRIK5, ZSCAN10, VANGL2, CNMD, GLDC, LSR, FGFR2, PDZD4, AP1M2, DENND1C, TUBB2B, AIF1L, FGFR3, CAMKV, CRIPTO, RCC2, TNFRSF8, COBL, LHFPL4, SYT6, SPTBN2, PHC1,
CACNA1B, N4BP3, TMEM125, PRSS8, KCNQ2, TUNAR, ECEL1P1, PLAAT5, PODXL, CGNL1, CD24, KDF1, SALL2, CCDC88C, CGN, PTPN6, UGT3A2, CTSV, ZIC2, NKX1-2, CARMIL2, WNK2, GALNT17, ARHGAP4, SBK1,
PNMA3, APELA, KCNK5, LRRN1, COL26A1, CACNA2D2, SPINT1, CDH1, NBEAL2, SEPHS1, CLDN7, ANO9, MAL2, FGFR4, CDC42BPG, IGF2BP1, SMPDL3B, TMEFF1, C2CD4C, LIN28B, CECR2, CBLC, LLGL2, JARID2, C13orf42,
JPH3, PIM2, PLPPR3, TRIM71, SINHCAF, CUX2, SALL3, RPRM, LARGE2, PALM3, ARID3B, CBLN1, CELSR3, CXADR, BEND4, SLC16A1, EPHA1, MMP15, ZFP42, GABRB3, IQGAP2, LAPTM4B, PRSS45P, PRSS50, TRIM24,
STK26, RIMS4, NANOGP2, JPH1, AFDN, TERF1, SEMA6A, DNMT3B, PCDH1, CYP2S1, PRKCQ, LRATD2, ESRP1, MAP7, SORL1, ACTN3, CARD11, SLC2A3, SLC25A29, LPCAT1, SLC16A9, GRB7, CRABP1, CHST4, DSG2,
CALB1, MEX3A, EIF4E1B, PLEKHG4B, AASS, NASP, PALD1, ARHGAP45, L1TD1, GPRIN2, SNRPN, VASH2, ERBB2, SLC7A3, IGDCC3, SCG3, RAB17, ADD2, GJA1, LRRK1, EPHX3, CDH3, KDR, MBTD1, TC2N,
GAL3ST3, LINGO1, CACNG5, SMIM10L2A, ALPK3, ITLN2, PRKCG, DSC2, PRR36, TAFA4, HOOK1, CDK18, IGF2BP3, PTPRZ1, NECTIN1, FOXD3, NKAIN1, IGSF9B, TDRP, SCGB3A2, GLT1D1, PSIP1, KIF21B, PHF21B, UGP2,
CACHD1, PROKR1, RAB11FIP4, IL17RD, LY6L, HAS3, PROM1, MFSD6L, NUP210, PPP1R16B, LRRC37A12P, HSD11B2, CACNA1H, ADRA2B, MAT1A, CBS, PLP1, USP44, HTR2C, IGSF9, RBM47, USP9X, NMU, BNIP3P9, UNC13A,
UNG, B4GALNT4, TMEM151B, KLHL23, TCF15, GPC2, SOX13, PPP1R1A, ABHD12B, LRRC61, CRIP3, FZD5, GH2, SEMA4D, SMO, FXYD6, GPR27, MARCKSL1, SOX2, PIK3R5, RESF1, RHPN1, ANKRD24, PDE7A, ST14,
ZBED10P, ENTREP2, FAM220CP, SEMA4C, HCN4, ST6GAL1, ESRP2, DBNDD1, RBM38, SMARCD1, RAB15, RPS6KA1, TCF3, NLGN4X, NLN, NUDT10, RBPMS2, EDA, NXPH2, NRARP, TMEM121B, BCL9, HNRNPA1, GCNT2, HIC2,
FNBP1L, HMGB3, RIMS3, FOXJ1, LARP7, SLC29A1, GRID2, OVOL2, ARVCF, KCNG3, MUC3A, KIRREL2, CRMP1, SEMA5B, TRIM28, GALNT8, RP11-83M16.4, TEAD2, KNDC1, ZNF423, PARP1, TSTD1, RHBDL3, RP5-875O13.7, ILF3
